rRNA base methylation
Bos taurus, Gene Ontology annotations

The addition of a methyl group to an atom in the nucleoside base portion of a nucleotide residue in an rRNA molecule.

Identifier: GO:0070475
Parent terms: is a rRNA methylation
Child terms with annotated genes: rRNA (guanine-N7)-methylation (2)
Aspect: biological process
Evidence codes: IBA biological aspect of ancestor; IEA electronic annotation

Genes annotated directly (6):
- NSUN5 (NOP2/Sun RNA methyltransferase 5): involved in, IEA
- SPOUT1 (SPOUT domain containing methyltransferase 1): involved in, IEA
- NOP2 (NOP2 nucleolar protein): involved in, IBA
- FDXACB1 (ferredoxin-fold anticodon binding domain containing 1): involved in, IEA
- EMG1 (EMG1 N1-specific pseudouridine methyltransferase): involved in, IEA; IBA
- METTL15 (methyltransferase like 15): involved in, IBA; IEA

Further genes annotated to more specific terms (2):
BUD23 TRMT112
